Organism: Homo sapiens
Source: Harmonizome dataset CTD Gene-Chemical Interactions
Set type: chemical
Association: gene-chemical associations by manual literature curation
Measurement: association by literature curation

Genes (18):
AGT, AGTR2, CCL5, EDN1, KNG1, MAP2, MAPK1, MAPK3, MDM2, MTUS1, NFKB1, NOS3, PRKCE, PTPN6, SPP1, TUBB3, UBE2V2, VEGFA

Gene set: PD 123319
An imidazopyridine consisting of 4,5,6,7-tetrahydro-1H-imidazo[4,5-c]pyridine having 4-(dimethylamino)-3-methylbenzyl, diphenylacetyl and carboxy and groups at positions 1, 5 and 6 respectively (Chemical Entities of Biological Interest Ontology, CHEBI_61014)
Link: http://ctdbase.org/detail.go?type=chem&acc=C073402
